# EXPLORATORY EYE MOVEMENT DYSFUNCTION IN SCHIZOPHRENIA (COGNITIVE SEARCH SCORE)

Organism: Homo sapiens
Source: Enrichr library GWAS Catalog 2025
Set type: genes mapped to variants associated with a trait
Resource: https://www.ebi.ac.uk/gwas

Genes (9):
BIN3, CACNA1C, CCAR2, GALNT18, HS3ST1, MAN2A1, PRDM8, TAF8, TMEM200A
